Relations of Homo sapiens SUCO in MSigDB transcription factor motif sets, through Pathway Commons

SUCO has its expression controlled by CREB1; E4F1; MYB; RELA; SP1.